Organism: Homo sapiens
Source: Gene Ontology annotations (part 2 of 2)
Aspect: cellular component
Evidence codes: IBA biological aspect of ancestor; IDA direct assay; IEA electronic annotation; IMP mutant phenotype; IPI physical interaction; ISS sequence or structural similarity; NAS non-traceable author statement; TAS traceable author statement

Genes annotated directly, continued:
- DYNLRB1: is active in, IBA | located in, IDA PMID:21399614
- CCNB1: located in, IDA PMID:12524548; IEA
- CCT4: located in, IDA PMID:20080638; IEA
- CCDC14: located in, IDA PMID:21399614
- CEP97: is active in, IDA PMID:17719545; IBA | located in, IDA; IDA PMID:21399614; IDA PMID:30375385; IEA
- CCT5: located in, IDA PMID:20080638; IEA
- HAUS4: located in, IDA PMID:21399614; IEA
- CETN1: is active in, IBA | located in, IMP PMID:18331714; IDA PMID:8175926; IEA
- NEK1: located in, IDA PMID:21399614; IEA
- FAM110A: located in, IDA PMID:34080749; IEA
- TTC12: is active in, IBA | located in, IDA PMID:23300604
- NUMA1: is active in, IBA | located in, IDA PMID:25657325; IDA PMID:26562023; IDA PMID:26765568; IDA PMID:7962183; 1 more
- DYNLT2B: colocalizes with, IDA PMID:25830415
- EFHC1: located in, IDA PMID:22926142; IEA
- RGS14 (regulator of G protein signaling 14): located in, IPI PMID:17635935; ISS; IEA
- CCP110: is active in, IBA | located in, IDA PMID:16760425; IDA PMID:21399614; IDA PMID:22684256; IDA PMID:30375385; 1 more | part of, IDA PMID:12361598
- RILPL1: located in, IDA; ISS; IEA
- TESK1 (testis associated actin remodelling kinase 1): located in, IDA PMID:25849865; IEA
- CDC42: colocalizes with, IDA PMID:20873783 | located in, IEA
- ACTR1A: located in, IDA PMID:21399614; IEA
- RAB8A: located in, IDA PMID:24421332; IDA PMID:25849865
- LRRCC1: is active in, IBA | located in, IDA; IDA PMID:21399614
- CEP63: is active in, IDA PMID:35793002; IBA | located in, IDA; IDA PMID:14654843; IDA PMID:21399614; IPI PMID:30858376; 1 more
- CEP89: located in, IDA; IDA PMID:21399614; IEA
- PCNT: located in, IDA; IDA PMID:18955030; IDA PMID:19543530; IDA PMID:20186884; 4 more
- ALS2: is active in, IBA | located in, IDA PMID:16085057; IEA
- KIFAP3: located in, IDA PMID:16298999
- CDC27 (cell division cycle 27): located in, IDA PMID:7736578
- CEP78: is active in, IDA PMID:28242748; IDA PMID:34259627; IBA | located in, IDA PMID:21399614; IDA PMID:27246242; IEA
- CFAP96: is active in, IBA | located in, IDA PMID:25074808; IEA
- TAPT1: located in, IDA; IDA PMID:26365339; IEA
- OFD1: is active in, IBA | located in, IDA PMID:21399614; IDA PMID:33934390
- NEK6: colocalizes with, IDA PMID:20873783 | located in, IEA
- MASTL: located in, IDA PMID:20538976; IEA
- ARHGEF10: is active in, IBA | located in, IDA PMID:19635168
- FAM161A: located in, IDA PMID:21399614; IDA PMID:22791751
- GIT1: located in, IDA PMID:27012601; IEA
- CEP20 (centrosomal protein 20): is active in, IBA | located in, IDA; IDA PMID:21399614; IEA
- GNAI1: located in, IDA; IDA PMID:17635935; IPI PMID:17635935; IEA
- CEP152: is active in, IBA | located in, IDA; IDA PMID:21131973; IDA PMID:21399614; IPI PMID:30858376; 2 more
- CEP162 (centrosomal protein 162): located in, IDA PMID:21399614
- RPS7: colocalizes with, IDA PMID:20873783 | located in, IEA
- ATF5: located in, IDA PMID:26213385; IEA
- HAUS1: located in, IDA; IDA PMID:21399614; IEA
- HAUS5: is active in, IBA | located in, IDA PMID:21399614; IEA
- SGO1: located in, IDA PMID:18331714; IDA PMID:24157919; IEA
- LRRC45 (leucine rich repeat containing 45): is active in, IBA | located in, IDA; IDA PMID:21399614; IDA PMID:31974111; IEA
- MAP10: is active in, IBA | located in, IDA PMID:23264731; IEA
- KAT2B: located in, IDA PMID:27796307; IEA
- ALMS1: is active in, IBA | located in, IDA; IDA PMID:15855349; IDA PMID:21399614; IEA
- TENT5C: located in, IDA PMID:32433990; IEA
- CCDC81: located in, IDA PMID:25074808; IEA
- CSPP1: is active in, IBA | located in, IDA; IDA PMID:21399614; IEA
- RABGAP1: located in, TAS PMID:10202141; IEA
- HSPA1A: located in, IDA PMID:27137183; IEA
- BBS7: located in, IDA PMID:21399614
- IFT20: is active in, IBA | located in, IDA PMID:16775004; IEA
- RAB11A: colocalizes with, IDA (part of retinal pigment epithelial cell) PMID:24648492 | located in, IDA PMID:25849865
- LIMK2: located in, IDA PMID:25849865; IEA
- CALM1: is active in, IBA | located in, IDA PMID:16760425; IEA
- PROSER3: located in, IDA PMID:26638075; IEA
- B9D2: located in, IDA PMID:19208769
- CCDC28B: is active in, IBA | located in, IDA PMID:16327777; IEA
- PLK3: is active in, IBA | located in, IDA PMID:16478733; IDA PMID:20951827; IEA
- PRKAR2B: located in, IDA PMID:21399614
- MIB1: located in, IDA PMID:21399614
- ODF2: is active in, IBA | located in, IDA; IDA PMID:21399614; IDA PMID:24157919; IEA
- RGCC: located in, IDA (existence overlaps mitotic prophase; existence overlaps mitotic telophase; existence overlaps mitotic cytokinesis; existence overlaps mitotic metaphase) PMID:17146433; IEA
- USP9X: is active in, IDA PMID:28498859
- TPGS1: located in, IDA PMID:21399614; IEA
- CHEK1: located in, IDA PMID:15311285; IEA
- CEP41: located in, IDA PMID:14654843; IDA PMID:21399614; IEA
- PARD6A: located in, IDA PMID:20719959; IEA
- TUBGCP2: located in, IDA; IDA PMID:21399614; IEA
- NDC80: is active in, IDA PMID:18940925; IEA | located in, IEA
- CUL3: located in, IDA PMID:23213400; IEA
- PPP2R3C: is active in, IBA | located in, IDA PMID:21399614
- TUBD1: is active in, IBA | located in, IPI PMID:33961781
- CEP85L: is active in, IBA | located in, TAS PMID:21399614; IEA
- TRAF5: located in, IDA PMID:21399614
- RAD18: located in, IDA PMID:15632077; IEA
- MZT2A: is active in, IBA | located in, IDA PMID:21399614; ISS; IEA
- AKNA: is active in, IBA | located in, IDA; IEA
- RAB11FIP3: located in, IDA PMID:15601896; IEA
- CCDC77: is active in, IBA | located in, IDA PMID:21399614
- TTLL5: located in, IDA PMID:21399614
- RAB6C (RAB6C, member RAS oncogene family): located in, IDA PMID:20064528; IEA
- CDC16: located in, IDA PMID:7736578; IEA
- MAPRE1: located in, IDA; IDA PMID:21399614; IEA
- CEP164: is active in, IBA | located in, IDA; IDA PMID:21399614
- PPP1R12A: located in, IDA PMID:18477460
- PJA2: located in, IDA PMID:33934390; IEA
- KIFC3: located in, IDA PMID:19041755; IEA
- CEP295: is active in, IBA | located in, IDA PMID:20844083; IDA PMID:21399614; IDA PMID:27185865; IEA
- SPICE1: is active in, IBA | located in, IDA; IDA PMID:21399614; IEA
- TRIM32: is active in, IDA PMID:28498859
- MECP2: located in, IMP PMID:25527496
- TUBGCP3: located in, NAS PMID:11694571; IDA PMID:21399614; IDA PMID:9566969; IEA
- USP20: located in, IDA PMID:23486064; IEA
- CDK6: located in, IDA PMID:23918663; IEA
- RTTN: located in, IDA; IDA PMID:30168418; IEA
- YPEL5: colocalizes with, ISS | located in, IEA
- ARL3: located in, IDA; IDA PMID:16525022; IEA
- CCDC38: is active in, IBA | located in, IDA PMID:25074808; IEA
- PPP1R35: located in, IDA PMID:30168418; IEA
- RAD51D: located in, IDA PMID:21276791; IEA
- AXIN2: located in, IDA PMID:20300119
- CUL7: located in, IDA PMID:24793695; IEA
- CETN3 (centrin 3): located in, IDA; IDA PMID:21399614; IEA
- SLAIN2: located in, IDA; IDA PMID:21399614
- MARCHF7: is active in, IDA PMID:25552655
- CHD4 (chromodomain helicase DNA binding protein 4): located in, IDA PMID:17626165; IEA
- RPGRIP1L: located in, IDA PMID:17558409; IDA PMID:21399614; IEA
- FSD1: located in, IMP PMID:12154070; IEA
- POC1A (POC1 centriolar protein A): located in, IDA PMID:21399614; IEA
- NEDD1: is active in, IBA | located in, IDA; IDA PMID:21399614; IDA PMID:27137183; IEA
- MPHOSPH9: located in, IDA; IDA PMID:30375385; IEA
- HAUS3: located in, IDA PMID:21399614; IEA
- CDC14A: is active in, IBA | located in, IDA PMID:21399614; IEA
- KLHL22: located in, IDA PMID:23455478; IEA
- PRKACB: located in, IDA PMID:21399614
- SIRT2: located in, IDA PMID:17488717; IDA PMID:17726514; IEA
- RAP1GAP2: located in, IDA PMID:21399614
- MAP1S: located in, IDA PMID:17234756
- HOOK2: is active in, IBA | located in, IDA PMID:17140400; IEA
- ATP6V1D: colocalizes with, IDA PMID:21844891 | located in, IEA
- TBCD: located in, IDA PMID:27666370; IEA
- NEK2: is active in, IBA | located in, IDA; IDA PMID:21399614; IDA PMID:26220856; TAS PMID:9430639; 1 more
- CIRSR: colocalizes with, IDA PMID:20873783 | located in, IEA
- PLK4: located in, IDA; IDA PMID:21399614; IDA PMID:30804208; IDA PMID:32433990; 1 more
- RITA1: located in, IDA PMID:21102556; IEA
- FLCN: located in, IDA PMID:23784378; IEA
- DYNLL2: located in, IDA PMID:21399614
- PCNA: located in, IDA PMID:18331714
- GSK3B: located in, IDA PMID:17139249; IDA PMID:21399614
- EXOC4: located in, IDA PMID:26638075; IEA

Genes annotated directly: located in, IEA (116):
- AJUBA (ajuba LIM protein)
- AKAP11 (A-kinase anchoring protein 11)
- ARFGEF2 (ARF guanine nucleotide exchange factor 2)
- ASPM (assembly factor for spindle microtubules)
- BBS9 (Bardet-Biedl syndrome 9)
- BIRC6 (baculoviral IAP repeat containing 6)
- BOD1L2 (biorientation of chromosomes in cell division 1 like 2)
- BUB1B (BUB1 mitotic checkpoint serine/threonine kinase B)
- CAMK2B (calcium/calmodulin dependent protein kinase II beta)
- CC2D1A (coiled-coil and C2 domain containing 1A)
- CCDC124 (coiled-coil domain containing 124)
- CCDC141 (coiled-coil domain containing 141)
- CCDC187 (coiled-coil domain containing 187)
- CDC20 (cell division cycle 20)
- CENPF (centromere protein F)
- CEP104 (centrosomal protein 104)
- CFAP184 (cilia and flagella associated protein 184)
- CLASP2 (cytoplasmic linker associated protein 2)
- CLIC5 (CLIC family member 5)
- DAPK3 (death associated protein kinase 3)
- DIAPH1 (diaphanous related formin 1)
- DNAI1 (dynein axonemal intermediate chain 1)
- DYRK3 (dual specificity tyrosine phosphorylation regulated kinase 3)
- ECT2 (epithelial cell transforming 2)
- EVI5 (ecotropic viral integration site 5)
- EYS (EGF-like photoreceptor maintenance factor)
- FAM110B (family with sequence similarity 110 member B)
- FAM110C (family with sequence similarity 110 member C)
- FBXL13 (F-box and leucine rich repeat protein 13)
- FBXO31 (F-box protein 31)
- FEZ1 (fasciculation and elongation protein zeta 1)
- FIGN (fidgetin, microtubule severing factor)
- FLII (FLII actin remodeling protein)
- FRY (FRY microtubule binding protein)
- IFT22 (intraflagellar transport 22)
- IFT27 (intraflagellar transport 27)
- IFT38 (intraflagellar transport 38)
- IFT46 (intraflagellar transport 46)
- IFT52 (intraflagellar transport 52)
- IFT54 (intraflagellar transport 54)
- IFT56 (intraflagellar transport 56)
- IFT57 (intraflagellar transport 57)
- IFT74 (intraflagellar transport 74)
- IFT81 (intraflagellar transport 81)
- IRAG2 (inositol 1,4,5-triphosphate receptor associated 2)
- KATNA1 (katanin catalytic subunit A1)
- KATNAL1 (katanin catalytic subunit A1 like 1)
- KATNB1 (katanin regulatory subunit B1)
- KIF18A (kinesin family member 18A)
- KIFC1 (kinesin family member C1)
- KMT2E (lysine methyltransferase 2E (inactive))
- LATS1 (large tumor suppressor kinase 1)
- LATS2 (large tumor suppressor kinase 2)
- LCA5 (lebercilin LCA5)
- LRWD1 (leucine rich repeats and WD repeat domain containing 1)
- LZTS2 (leucine zipper tumor suppressor 2)
- MAGI2 (membrane associated guanylate kinase, WW and PDZ domain containing 2)
- MAP2K1 (mitogen-activated protein kinase kinase 1)
- MAPK1 (mitogen-activated protein kinase 1)
- MARCKS (myristoylated alanine rich protein kinase C substrate)
- MCPH1 (microcephalin 1)
- MLLT11 (MLLT11 transcription factor 7 cofactor)
- MMS19 (MMS19 cytosolic iron-sulfur assembly component)
- MTUS1 (microtubule associated scaffold protein 1)
- NDN (necdin, MAGE family member)
- NEIL1 (nei like DNA glycosylase 1)
- NEK7 (NIMA related kinase 7)
- NEK8 (NIMA related kinase 8)
- NR3C1 (nuclear receptor subfamily 3 group C member 1)
- NSFL1C (NSFL1 cofactor)
- NUBP1 (NUBP iron-sulfur cluster assembly factor 1, cytosolic)
- NUBP2 (NUBP iron-sulfur cluster assembly factor 2, cytosolic)
- NUDCD2 (NudC domain containing 2)
- NUP93 (nucleoporin 93)
- ODF1 (outer dense fiber of sperm tails 1)
- PAK1 (p21 (RAC1) activated kinase 1)
- PARP3 (poly(ADP-ribose) polymerase family member 3)
- PDE4D (phosphodiesterase 4D)
- PPP4C (protein phosphatase 4 catalytic subunit)
- PPP4R3A (protein phosphatase 4 regulatory subunit 3A)
- PRKAR1A (protein kinase cAMP-dependent type I regulatory subunit alpha)
- PROCR (protein C receptor)
- PSKH1 (protein serine kinase H1)
- PTK2 (protein tyrosine kinase 2)
- PTPN20 (protein tyrosine phosphatase non-receptor type 20)
- RAB11FIP4 (RAB11 family interacting protein 4)
- RABL3 (RAB, member of RAS oncogene family like 3)
- RAD51 (RAD51 recombinase)
- RASSF1 (Ras association domain family member 1)
- RASSF10 (Ras association domain family member 10)
- RASSF7 (Ras association domain family member 7)
- RUVBL1 (RuvB like AAA ATPase 1)
- SAXO1 (stabilizer of axonemal microtubules 1)
- SCYL1 (SCY1 like pseudokinase 1)
- SEPTIN1 (septin 1)
- SLMAP (sarcolemma associated protein)
- SPAG5 (sperm associated antigen 5)
- SPDL1 (spindle apparatus coiled-coil protein 1)
- SPOUT1 (SPOUT domain containing methyltransferase 1)
- TACC2 (transforming acidic coiled-coil containing protein 2)
- TBCCD1 (TBCC domain containing 1)
- TMUB1 (transmembrane and ubiquitin like domain containing 1)
- TNKS (tankyrase)
- TOPBP1 (DNA topoisomerase II binding protein 1)
- TRIM43 (tripartite motif containing 43)
- TRIOBP (TRIO and F-actin binding protein)
- TSG101 (tumor susceptibility 101)
- TTC23L (tetratricopeptide repeat domain 23 like)
- TTC28 (tetratricopeptide repeat domain 28)
- TTLL12 (tubulin tyrosine ligase like 12)
- TXNDC9 (thioredoxin domain containing 9)
- UBXN2B (UBX domain protein 2B)
- UBXN6 (UBX domain protein 6)
- USH1G (USH1 protein network component sans)
- USP2 (ubiquitin specific peptidase 2)
- YES1 (YES proto-oncogene 1, Src family tyrosine kinase)

Genes annotated directly: is active in, IBA (13):
AURKB, AURKC, CALML3, CCDC88C, CDC14B, CDC14C, CEP295NL, CEP83, CROCC2, DYNLRB2, HOOK1, KIF2C, PLK5

Genes annotated directly: is active in, IBA | located in, IDA (5):
- CNTLN (centlein)
- CCDC88A (coiled-coil and HOOK domain protein 88A)
- CCDC88B (coiled-coil and HOOK domain protein 88B)
- CCDC92 (coiled-coil domain containing 92)
- CEP19 (centrosomal protein 19)

Genes annotated directly: is active in, IBA | located in, IEA (10):
CEP57L1, IFT25, IFT80, KIF2B, NDEL1, SAC3D1, SPATC1L, TACC1, TACC3, TUBG2

Genes annotated directly: located in, IDA (26):
- TEX12 (testis expressed 12)
- SLC1A4 (solute carrier family 1 member 4)
- BIRC7 (baculoviral IAP repeat containing 7)
- CDIP1 (cell death inducing p53 target 1)
- GLI2 (GLI family zinc finger 2)
- SSX2IP (SSX family member 2 interacting protein)
- CCNF (cyclin F)
- CBY1 (chibby 1, beta catenin antagonist)
- CTAG2 (cancer/testis antigen 2)
- MYO18B (myosin XVIIIB)
- PCGF5 (polycomb group ring finger 5)
- HMMR (hyaluronan mediated motility receptor)
- KLHL21 (kelch like family member 21)
- TTC39A (tetratricopeptide repeat domain 39A)
- ZNF766 (zinc finger protein 766)
- POLR3H (RNA polymerase III subunit H)
- WDR90 (WD repeat domain 90)
- RMDN1 (regulator of microtubule dynamics 1)
- DZIP1 (DAZ interacting zinc finger protein 1)
- FBF1 (Fas binding factor 1)
- PCLAF (PCNA clamp associated factor)
- NUDT21 (nudix hydrolase 21)
- RABL2B (RAB, member of RAS oncogene family like 2B)
- INTS6L (integrator complex subunit 6 like)
- TWSG1 (twisted gastrulation BMP signaling modulator 1)
- NEUROD4 (neuronal differentiation 4)

Genes annotated directly: located in, IDA; IEA (7):
- CEP128 (centrosomal protein 128)
- CRMP1 (collapsin response mediator protein 1)
- MKKS (MKKS centrosomal shuttling protein)
- PDCD6IP (programmed cell death 6 interacting protein)
- PPP4R3B (protein phosphatase 4 regulatory subunit 3B)
- RAB34 (RAB34, member RAS oncogene family)
- SNCG (synuclein gamma)

Genes annotated directly: located in, ISS; IEA (15):
- KHDC3L (KH domain containing 3 like, subcortical maternal complex member)
- RILPL2 (Rab interacting lysosomal protein like 2)
- PPP1R42 (protein phosphatase 1 regulatory subunit 42)
- BICDL1 (BICD family like cargo adaptor 1)
- FBXL7 (F-box and leucine rich repeat protein 7)
- MAP7D2 (MAP7 domain containing 2)
- ATM (ATM serine/threonine kinase)
- CCDC178 (coiled-coil domain containing 178)
- CABCOCO1 (ciliary associated calcium binding coiled-coil 1)
- CCDC42 (coiled-coil domain containing 42)
- CFAP58 (cilia and flagella associated protein 58)
- SLF1 (SMC5/6 complex localization factor 1)
- MAP7D1 (MAP7 domain containing 1)
- KIF25 (kinesin family member 25)
- WDR35 (WD repeat domain 35)

Complexes and other annotated entities (3):
- GNAI1-RGS14, Gi-signalling regulatory complex: located in, IPI PMID:17635935
- Centriole forming tubulin complex: located in, IPI PMID:33961781
- CEP63-CEP152, centriole duplication regulatory complex: located in, IPI PMID:30858376

Further genes annotated to more specific terms (39):
MISP PIK3R5 CCDC18 CENPU KIRREL2 KRT18 FNIP2 MICALL1 SPAG9 EXOC7 TRAPPC14 CFAP263 PATJ RAC1 LRRC49 TMEM63A LCK EMD KANSL1 CCDC112 FAM184A PRKCQ CSTPP1 TLN1 KNSTRN
NR0B1 TRAT1 FLOT1 PAX2 TMEM201 TNKS2 TPGS2 BBS2 BBS5 CFAP53 ZMYND10 ALDOB DLGAP5 TEX9

GO term: centrosome
A structure comprised of a core structure (in most organisms, a pair of centrioles) and peripheral material from which a microtubule-based structure, such as a spindle apparatus, is organized. Centrosomes occur close to the nucleus during interphase in many eukaryotic cells, though in animal cells it changes continually during the cell-division cycle.
Identifier: GO:0005813
Parent terms: is a microtubule organizing center
Child terms with annotated genes: pericentriolar material (24); centrosomal corona (1); spindle pole centrosome (14); centriolar satellite (82)
